GO term: autophagy of mitochondrion
Species: Rattus norvegicus
Database: Gene Ontology annotations
Description: The autophagic process in which mitochondria are delivered to a type of vacuole and degraded in response to changing cellular conditions.
Identifier: GO:0000422
Parent terms: is a autophagy
Child terms with annotated genes: mitophagy (52); mitophagy by internal vacuole formation (1)
Aspect: biological process
Evidence codes: IBA biological aspect of ancestor; IEA electronic annotation; IEP expression pattern; IMP mutant phenotype; ISO sequence orthology; ISS sequence or structural similarity

Genes annotated directly (12):
- Map1lc3a (microtubule-associated protein 1 light chain 3 alpha): acts upstream of or within, ISO
- Cdkn2a (cyclin-dependent kinase inhibitor 2A): involved in, ISO
- Pink1 (PTEN induced kinase 1): involved in, IBA; IEA; ISO
- Capn10 (calpain 10): involved in, IMP PMID:22568896
- Cisd2 (CDGSH iron sulfur domain 2): involved in, ISO
- Atg7 (autophagy related 7): acts upstream of or within, ISO
- Ppargc1a (PPARG coactivator 1 alpha): involved in, IEP PMID:19783904
- Fbxl4 (F-box and leucine-rich repeat protein 4): acts upstream of or within, ISO | involved in, IEA
- Prkn (parkin RBR E3 ubiquitin protein ligase): involved in, ISS; IEA; ISO
- Slc25a46 (solute carrier family 25, member 46): acts upstream of or within, ISO
- Fundc1 (FUN14 domain containing 1): acts upstream of or within, ISO | involved in, ISS; IBA; IEA; ISO
- Fbxo7 (F-box protein 7): involved in, ISS; IEA; ISO

Genes annotated directly: involved in, IBA (9):
- Atg12 (autophagy related 12)
- Atg2a (autophagy related 2A)
- Atg2b (autophagy related 2B)
- Atg3 (autophagy related 3)
- Fundc2b (FUN14 domain containing 2B)
- Rb1cc1 (RB1-inducible coiled-coil 1)
- Wdr45 (WD repeat domain 45)
- Wipi1 (WD repeat domain, phosphoinositide interacting 1)
- Wipi2 (WD repeat domain, phosphoinositide interacting 2)

Further genes annotated to more specific terms (48):
- Ogt (O-linked N-acetylglucosamine (GlcNAc) transferase)
- Retreg1 (reticulophagy regulator 1)
- Ulk3 (unc-51 like kinase 3)
- Atg5 (autophagy related 5)
- Atg13 (autophagy related 13)
- Ambra1 (autophagy and beclin 1 regulator 1)
- Smurf1 (SMAD specific E3 ubiquitin protein ligase 1)
- Atg4b (autophagy related 4B, cysteine peptidase)
- Rimoc1 (RAB7A interacting MON1-CCZ1 complex subunit 1)
- Gba1 (glucosylceramidase beta 1)
- Nipsnap3a (nipsnap homolog 3A (C. elegans))
- Atg9b (autophagy related 9B)
- Snx7 (sorting nexin 7)
- AABR07001519.1
- Ulk2 (unc-51 like autophagy activating kinase 2)
- Mfn2 (mitofusin 2)
- Nipsnap3b (nipsnap homolog 3B)
- Spata33 (spermatogenesis associated 33)
- Bnip3 (BCL2 interacting protein 3)
- Arfip2 (ARF interacting protein 2)
- Phb2 (prohibitin 2)
- Bcl2l13 (Bcl2-like 13)
- LOC134484162 (gamma-aminobutyric acid receptor-associated protein-like 2)
- Clec16a (C-type lectin domain containing 16A)
- Gabarapl1 (GABA type A receptor associated protein like 1)
- Nipsnap2 (nipsnap homolog 2)
- Sqstm1 (sequestosome 1)
- Atg14 (autophagy related 14)
- Arhgap26 (Rho GTPase activating protein 26)
- Dram1 (DNA-damage regulated autophagy modulator 1)
- Nipsnap1 (nipsnap homolog 1)
- Timm23 (translocase of inner mitochondrial membrane 23)
- Gabarapl2 (GABA type A receptor associated protein like 2)
- Map1lc3b (microtubule-associated protein 1 light chain 3 beta)
- Ulk1 (unc-51 like autophagy activating kinase 1)
- Atg4d (autophagy related 4D, cysteine peptidase)
- Vcp (valosin-containing protein)
- Atg9a (autophagy related 9A)
- Abi2 (abl-interactor 2)
- Spata18 (spermatogenesis associated 18)
- Eif2s1 (eukaryotic translation initiation factor 2 subunit alpha)
- Lrba (LPS responsive beige-like anchor protein)
- Optn (optineurin)
- Hdac6 (histone deacetylase 6)
- Ubxn6 (UBX domain protein 6)
- Gabarap (GABA type A receptor-associated protein)
- Becn2 (beclin 2)
- Becn1 (beclin 1)
